Organism: Homo sapiens
Source: DSigDB
Evidence: kinase inhibitor profiling, GSK panel

Targets (1):
- ERBB4 (erb-b2 receptor tyrosine kinase 4): 10.99% of control activity at 1uM

Compound: GW633459A
